Organism: Homo sapiens
Source: Probes & Drugs

Targets (4):
- LCK (LCK proto-oncogene, Src family tyrosine kinase): biochemical pActivity 6.69
- MAP3K20 (mitogen-activated protein kinase kinase kinase 20): inhibitor; biochemical pActivity 7.94
- LIMK1 (LIM domain kinase 1): biochemical pActivity 7.91
- LIMK2 (LIM domain kinase 2): biochemical pActivity 7.67

Compound: KC-130
